obstructive lung disease
Homo sapiens, Rat Genome Database disease ontology annotations

A lung disease that is characterized by narrowing of pulmonary airways.

Identifier: DOID:2320
Synonyms: obstructive lung diseases; obstructive pulmonary disease; obstructive pulmonary diseases; respiratory airway obstruction
Parent terms: is a lung disease
Child terms with annotated genes: asthma (690); chronic obstructive pulmonary disease (281)
Further genes annotated only to more specific terms: 802
Evidence codes: EXP inferred from experiment; IAGP association of genotype and phenotype; ISO sequence orthology

Genes annotated directly (8):
- A2M (alpha-2-macroglobulin): IAGP PMID:2475424
- CCNO (cyclin O): EXP from CTD PMID:24747639
- CDHR3 (cadherin related family member 3): IAGP PMID:32615023
- FOXF1 (forkhead box F1): EXP from CTD PMID:18421012
- GRK5 (G protein-coupled receptor kinase 5): ISO PMID:14565944
- MMP1 (matrix metallopeptidase 1): severity, IAGP PMID:11875051
- NR3C1 (nuclear receptor subfamily 3 group C member 1): EXP from CTD PMID:9926163
- SCNN1B (sodium channel epithelial 1 subunit beta): EXP from CTD PMID:27982104
